Organism: Homo sapiens
Source: MSigDB 2026.2.Hs, GO molecular function

Members (14):
LOXL2, CHID1, LGALS3, SELP, LGALS12, REG3G, ITLN1, SELE, COLEC11, LGALS16, SELL, LGALS9, LGALS1, ITLN2

Set: GOMF_OLIGOSACCHARIDE_BINDING
oligosaccharide binding
Exact source: GO:0070492
